Gene list: Excitatory neurons in Cerebrum
Species: Homo sapiens
Database: Enrichr library Descartes Cell Types and Tissue 2021
Set type: marker genes of a cell type
Resource: https://descartes.brotmanbaty.org/bbi/human-gene-expression-during-development/

Genes (21):
- ABCA15P (ATP binding cassette subfamily A member 15, pseudogene)
- ALOX15 (arachidonate 15-lipoxygenase)
- FABP7P1 (fatty acid binding protein 7 pseudogene 1)
- FEZF2 (FEZ family zinc finger 2)
- GALNT5 (polypeptide N-acetylgalactosaminyltransferase 5)
- HMGN1P14 (high mobility group nucleosome binding domain 1 pseudogene 14)
- IQCF3 (IQ motif containing F3)
- ITPRID1 (ITPR interacting domain containing 1)
- MPPED1 (metallophosphoesterase domain containing 1)
- NAV2-AS2 (NAV2 antisense RNA 2)
- NEUROD2 (neuronal differentiation 2)
- NPR3 (natriuretic peptide receptor 3)
- OTOR (otoraplin)
- PPEF1 (protein phosphatase with EF-hand domain 1)
- PROKR1 (prokineticin receptor 1)
- RGS21 (regulator of G protein signaling 21)
- SATB2 (SATB homeobox 2)
- SLC17A7 (solute carrier family 17 member 7)
- SLC26A4 (solute carrier family 26 member 4)
- TBR1 (T-box brain transcription factor 1)
- Y RNA
